Factor: FANCD2 (FA complementation group D2) (part 2 of 3)
Species: Homo sapiens
Database: GTRD 20.06
Method: at least one ChIP-seq meta-cluster of the factor in the promoter, -1000 to +100 bp from the transcription start site

Bound genes, continued:
AL049747.1, HOXB4, SLC20A1, LCN9, ENSG00000278879, PRAM1, AC092832.2, NLRX1, PCDHA2, OSBPL9P3, PPP1R12A, ZBTB38, TMEM97P1, PUM1, ENSG00000231837, ENSG00000248564, MRPL17, ENSG00000254216, RN7SL833P, IL6, MIR598, KERA, TPM3, SAXO6, AK5,
SLC35A1, AC018553.2, ENSG00000224897, ZBTB16, LOC100631243, MYH10, ENSG00000232725, CNN2, MIR7-3HG, NCOR1, ALDH9A1, UIMC1, DNAJC11, DMKN, VN1R2, CEACAM16, FLJ30679, MCM8, MIR3123, MXD1, TAAR5, LOC100421751, NEK2-DT, NOP58, ATP2C1,
SPATA9, DNASE1L1, LOC403312, ENSG00000280348, ZC3H15, MT-TF, UQCC4, LOC101929566, GCFC2, TRBV12-5, ENSG00000258387, CRYBB2, ENSG00000279446, ENSG00000261970, UBR3, RAPGEF5, AFG1L, MUL1, ENSG00000265415, RMND1, ENSG00000261575, AL451042.1, ENSG00000248621, SEC14L2, CYP2A13,
RNU6-775P, SLC35A3, THNSL2, BUB3, STON2, RAB22A, ELF4, TMEM100, RASL10B, ENSG00000206976, ENSG00000237499, RPS10P21, ALG13, ENSG00000253887, TNFRSF12A, UQCRHP1, NOL4, RNY3P7, ASRGL1, REV1, RPL7AP52, RBP1, ATP2A1, HOTAIRM1, IMMP2L,
AC010528.1, ATRNL1, NR0B1, NFE2L3, ANO8, LOC100533628, RPSAP15, AC005154.4, COX10-DT, ENSG00000254271, RNU6-253P, AC021739.5, PCDHA11, PHC3, ARPIN-AP3S2, AC093904.1, DHX58, LGR6, ATP1B3, ACAP3, FMNL1, TMCC2, SRRD, BOLA3P4, PFN1,
NIPA2, SNORA70J, ENSG00000230142, HLA-F, ENSG00000230833, ENSG00000225513, ENSG00000224426, ENSG00000280365, TMEM51, CYRIB, SLC22A8, LINC01348, AC114271.1, DAP3, AC114956.3, ENSG00000279220, RNF213-AS1, EIPR1, LRGUK, ENSG00000217527, LGALS7B, ZNF565, CDCA7, AP1B1P1, GPR22,
USP39, AC022146.2, SNRPC, RAB5C, THRB, AC004471.1, SMIM19, URB1, RNF157-AS1, AL162274.2, ENSG00000223749, RPL18P11, ANAPC2, ATXN1, AC098657.2, GBA2, ENSG00000283376, ENSG00000251066, CDIPT, ENSG00000237888, EPS8L2, AC005757.1, ENSG00000176007, RBM17, ENSG00000253667,
ENSG00000255723, INPP4B, C2orf42, C17orf100, LAMC1-AS1, PCGF2, ZC3H14, RPTN, KRT77, CEP63, IDH1-AS1, RBM4, NACA4P, PGAP3, LINC00326, NUP37, ENSG00000267552, FRMD6, RPL21P60, DHX9, NOL4L, LINC02980, INTS7, PRICKLE1, ENSG00000278885,
ENSG00000218459, ENSG00000279518, SLC12A9, DNAJB6, NEFHP1, HGFAC, ELK4, MYBPHL, ATF2, PRKCH, CTBP1-DT, PHOX2B, ENSG00000238082, RNU6-817P, ENSG00000256464, TRPV2, NDFIP2-AS1, RGS22, ENSG00000267642, LINC02082, REXO4, AK4, ENSG00000231743, ANKRD13C, ENSG00000237748,
ENSG00000217557, GTF2H4, AC002470.1, ENSG00000225816, FAM177B, METTL21A, AC004076.2, IGLVI-42, ENSG00000258493, PHTF2, ENSG00000215838, RNU7-195P, NKIRAS2, DMC1, RPS15AP27, USP1, ZNF333, RFPL2, C19orf12, LINC00240, KCNQ3, LINC00570, ENSG00000278864, SGK3, SLC28A3-AS1,
LARP7, CCDC126, ENSG00000230313, AP007216.1, PTPN14, ENSG00000259191, ENSG00000236068, FSIP1, ADCY2, AL592148.3, PPIH, TNS2-AS1, OSBPL1A, MLEC, ENSG00000231795, SDSL, RN7SKP38, ENSG00000253560, SNORD17, LRRC70, TMEM176A, KRT18P12, OXR1, FLNC, SNAP23P1,
TMEM79, AC092338.1, NUMA1, KRTAP19-4, TUSC2, SEPHS1, CUL3, PRKAR1A, ENSG00000237141, BNIPL, ENSG00000254274, BX322234.2, MTX1, AKT1, TEFM, MAPRE3, NUP62, RNF43, SNORA29, WLS, LOC124900333, ANGEL2, PAFAH1B1, CNTNAP1, ZNF677,
CD80, ENSG00000279901, ENSG00000240960, SLIT2, ENSG00000219807, MOGAT1, GPR79P, ENSG00000242244, ZNF420, ENSG00000224080, SAP30BP-AS1, RPP38-DT, LOC100420403, MYO5BP2, AL596223.2, LINC01069, RNF115, APAF1, NLN, CEP170, AC093159.1, MAP4K4, AC073508.3, RPL7L1P22, EZH2,
KHDC4, KDM8, RNA5SP54, DENND6A, SMAP2, ENSG00000250488, ZBTB11, TMEM9, ANKRD9, RPS6KA1, ADAM7, PCBP2, ENSG00000271495, SLC2A11, LTBP4, DNM1, FBH1, ENSG00000223946, ARHGEF4, ZNF747-DT, LRFN3, RPL6P14, SPHK1, ITGB1, PICALM,
NDUFS6P1, SMARCAL1, CHD7, AL392172.1, ENSG00000267404, AC096708.3, ZNF263, ENSG00000232202, ITGB6, SLC41A3, SH2D3A, TRPC2, ENSG00000218187, ENSG00000279160, LINC02877, LINC01484, EXOC5, ENSG00000271137, PCSK4, AGA-DT, MYL6B, AC025370.1, CNIH3-AS2, AC087672.1, RPL27,
AL356859.1, SPIRE1, MTATP6P19, RPL27P8, ENSG00000254992, PFAS, FOSL2, AL513327.1, SLC28A2, ING4, LRRFIP2, CSDE1, ZMYND11, ENSG00000237757, LUM, CAV1, LCMT1-AS1, PIEZO1, CALB2, RECQL5, KNL1, TSLIG1, C3orf52, ENSG00000260984, LINC01890,
VPS35, AC128707.1, CHCHD10, ENSG00000259039, CAMK2G, ENSG00000227487, MPRIP, ENSG00000250910, OC90, RPS23P1, RUSF1, MICAL2, AC009120.2, COL6A4P1, ENSG00000247735, ENSG00000249412, USP38-DT, FSBP, ANXA9, PDGFC, IVD, CACNB1, ENTREP1, ACO1, AC083880.1,
OR4K5, ENSG00000241143, CFAP91, DCAF15, TSPAN6, RN7SL234P, SLCO5A1-AS1, ENSG00000275589, MIR6856, USP45, AC027287.2, SLC51A, MYB, OSTC, C11orf96, HNRNPU, EIF3E, GINS2, MIR3143, ENSG00000229401, CDC27, SNX2, ENSG00000228941, HS1BP3, SIRAL1,
EFHC1, NDUFB9, RGMB, PFKFB4, ENSG00000257839, ENSG00000239995, PPM1M, MYRF, ENSG00000258650, CTNNA3, ARHGEF10L, THUMPD3-AS1, DNAJC10, ENO1P1, PLD5, LOC124906712, AC025947.1, PYDC2, ENSG00000224367, TMEM53, ENSG00000221879, PDP1, SNORA74B, CDKAL1, REPS2,
SLC30A7, ZFYVE1, AL360270.3, ENSG00000278200, NEB, ENSG00000232118, ZCWPW1, NCKAP5L, CALR3, AMBRA1, MYO19, ENSG00000264444, RPGR, HIBCH, ENSG00000211643, LDLR, NPLOC4, ABCC2, ENSG00000280734, PAK1, METTL25, PVT1, OR5B17, MIR7157, MIR4435-2HG,
PTPRG, SULT1C3, RN7SKP290, ATP13A2, AIRE, CFTR, PYY, KNTC1, SIX3, TREX1, NT5DC2, RNU6-1242P, DNMT1, ENSG00000249406, DCAF1, UBE4A, AC008937.1, HMGN1P34, PIK3R1, RNU6-1091P, NAV2, ITIH1, LINC03235, RHOJ, TRIM66,
SNORA1B, SH3RF2, CD300LD-AS1, AL589765.2, LINC02547, CTXN1, RNY3P12, DEFB126, EGR1, AL035458.2, ARPC2, ODR4, SCAF8, TMEM39B, ENSG00000254212, GRSF1, KIF20A, PRELP, RFPL3S, SEPTIN6, ENSG00000261348, CAPG, CYB5A, KRI1, KCNMA1,
SMURF2, TBC1D15, ENSG00000243864, LINC02044, TMEM161A, FEZF1-AS1, CHRM3-AS2, CYBRD1, DDIT3, AL392048.1, SNORA72, ENSG00000239556, ENSG00000253428, IQGAP2, ENSG00000236504, TNIK, AC104984.1, NCSTN, ZNF836, AC018442.2, DCAF12, ACAT2, SPAG7, CBX3P10, ENSG00000258718,
STX16-NPEPL1, MEG3, CCDC28A, SEC24A, GTF3C2, MTND5P33, MZF1, IFT56, OR52I2, NARF-AS2, PLCD1, SLC2A9, AC120053.1, ENSG00000271238, MIER2, ACTG1, ENSG00000270322, ENSG00000213216, LOC124900529, CCDC134, MAP6, RBM23, ENSG00000281227, TRBV10-3, SLC68A2P,
ZNF438, GFRA4, PDE4B-AS1, RPL32, LINC02052, PHLDB2, ENSG00000248200, ENSG00000223679, GTPBP4, RNA5SP351, PLD1, TRIM2, SYNGAP1, SCYL2P1, ENSG00000232305, RAD54B, ANP32A, ENSG00000234721, KIF21A, CPEB2, GABARAP, ADM, MTND1P6, OR4K3, PHC1,
EFCAB14, INSYN2B, ZCCHC4, ENSG00000238045, HNRNPUL1, ENSG00000279450, RPL23AP18, CEP192P1, CADPS2, AC003991.1, DENND6A-DT, FBXW11P1, RNU6-528P, JPH3, RNU6-769P, THADA, SHMT1, SUPT3H, OSBP2, CDKN1B, NKAIN1, MTHFD1, RAB43, SPATS2L, ENSG00000234062,
ENSG00000225591, ATOX1, LINC01986, SRPK1, RAP1A, DTNBP1, SNORD104, ATP5PBP4, LINC01322, NIPAL3, TRNAU1AP, ENSG00000243696, LINC01775, FBXL3, ENSG00000248637, SOS1, SQSTM1P1, NOC2L, ENSG00000105793, NDUFV1, PTPRF, SLC43A2, AC009110.1, CACNB3, RBBP8,
ENSG00000119812, RPS3AP12, ENSG00000251151, LYSMD4, YAE1, ENSG00000265401, ENSG00000280138, PDE8A, MECOM, ENSG00000273291, AC011825.2, MROH7, ACOX2, LINC00560, SNORA67, RNU6-19P, CEP78, PUS1, E2F4, EIF2AK4, ENSG00000180071, HIBADH, ENSG00000267384, RUSF1-DT, HMGCR,
ENSG00000271399, MIR4735, MRPS23, SNORD109B, ENSG00000257489, LOC101928596, RORC, TAP2, AZIN2, DNAJC5B, SENP8, LAMA4, NARF, PFN2, ENSG00000274813, RABGGTB, MIR5585, ALAS1, AATF, KIF18B, HACD2, ALG14, DNHD1, PITPNM2-AS1, USPL1,
AC007795.1, BICDL2, H1-2, NAT10, SPATA20, ENSG00000220506, GARNL3, SET, CMAS, BLTP2, RPL18AP7, ABCA5, SLC19A1, EPB41L1, RPL21P78, EMB, ASPH, LOC105375878, EZR, RAF1, PIPOX, CDIPTOSP, TTLL5, PLEKHA5, ANKAR,
ADA2, AL031274.1, RAD18, PDLIM1, WWC2, VPS37D, GSN-AS1, FXR1, LOC102723324, MIR6070, DBI, ENSG00000263450, RPS11P4, SYNE2, ENSG00000236054, KRT41P, AC005005.3, CRELD2, RPL18AP16, PM20D1, LINC01364, ENSG00000213178, NCOA7, CRACR2A, ENSG00000224162,
CCDC40, SCN1A, DLGAP1, GLA, RPL26P19, YWHAZ, ENSG00000257624, STIM1-AS1, RNU6-1080P, CYFIP2, EPC2, PRDM10, ZSWIM8-AS1, AC096649.1, AC144450.1, SPOCK2, MYPN, LINC02331, CHUK, ZNF239, PPP2R5C, TAF6, ENSG00000224219, TMEM41A, RPS27P28,
GPR107, JOSD1, ANXA13, NME1-NME2, SYNJ1, RDH13, ENSG00000254618, CIROZ, C16orf95, PPP1R37, ENSG00000237831, LINC00689, UBE2J2, TARDBP, ENSG00000223473, AC106795.2, HNRNPA3P2, PTCH1, ENSG00000196951, ENSG00000225871, SHROOM2, RNU6-609P, ZNF143, IL4I1, RPL10AP13,
ENSG00000259270, HSPA6, ENSG00000276667, MYO9A, SLC20A2, SSH1, BCL10, AL445074.1, PHLDA1, ITFG2, COPZ1, CEACAMP10, NADK2, ACOT9, PCYOX1, MEAF6, RNU6-873P, MYEOV, ENSG00000230046, TMEM235, ENSG00000239332, GEMIN5, ERH, ZNF385D, COPS8,
PFKFB3, USP8, ENG, ENSG00000251105, AC099329.2, CCDC13, ENSG00000279010, CCDC30, ENSG00000283130, FGF13-AS1, NSG2, MALT1, ENSG00000230668, RNA5SP434, ERVE-5, SDC3, TYR, SF3B5, NDST3, CASC2, ST7L, ENSG00000280280, EPS15, DGKI, ENSG00000254275,
ZFAND2A, TARS2, ENSG00000259160, CLK4, TRAF3IP3, SPIDR, HORMAD1, ENSG00000254198, SLC26A1, ARID3B, HOXA13, EMX2, RNU1-139P, THEM4, ENSG00000237234, CAP2, ENSG00000259115, UGP2, MAP3K20, ENSG00000225864, ENSG00000261227, NPRL3, RNF168, PYCR1, SNORA63,
ARPC3, FDPSP8, RPRD1B, PLXDC1, PSEN2, ENTPD5, ENSG00000260571, COL13A1, PYGL, ENSG00000224043, NPM3, MIR1913, AC018755.4, PLAG1, PRPF3, NSD3, KCNT2, IL2RB, SMAD1, MKRN1, MTCL2, NFATC4, PHF8, ENSG00000220291, WASHC3,
ENSG00000228639, PDZPH1P, FAM107B, ANXA5, CBFA2T3, ENSG00000196605, ENSG00000276873, RN7SL836P, SNRNP200, ENSG00000242613, DDX3P2, GPAA1, AC010145.1, RPL7P33, EBI3, CLK2, NAA16, MRPL33, PPARG, MIDEAS, FGL1, BPI, ELL, AC090193.1, ENSG00000279201,
SLC22A10, STIM1, LINC02028, ENSG00000188086, CINP, IFT80, SYN3, VANGL1, CDCA3, CLK1, ZNF652, ENSG00000242365, NAGLU, PLCG1, PLEC, ENSG00000205622, ACTN2, CDKL2, LOC100420583, ENSG00000271251, PLN, TPPP2, RCN1, OSTM1, BORA,
AC015563.1, FAM222A, AC253536.6, DCST2, SMARCA4, THOP1, ENSG00000236474, ABI2, RPS6KB2, RNU6-1146P, SNORD36B, KDM6A, RNU6-108P, ATPAF2, ADH4, HEATR6, KDM5A, ITGB3BP, HHIPL2, YIPF2, AL050344.1, RN7SL263P, GATAD2A, AL807757.2, DNAJB4,
ATP2B3, CRYM, ENSG00000214900, CLRN1, AL122023.1, ENSG00000267480, RNU6-1032P, ENSG00000260249, LINC01192, SNORD59A, CYP2J2, EPC1, CTNNA2, OR4A40P, LOC105372146, TNFRSF18, ENSG00000254638, RHCG, LINC02446, CENPA, GALK2, KIAA1217, NDUFB2, TMPRSS11BNL, XAGE5,
NAE1, LOC124901196, SCLY, LPCAT3, UTP23, CCDC158, BRCC3P1, RPL13P10, PARN, ST7-OT4, BRCA1, FBXL7, HSP90B1, CDC42BPA, TEPSIN, TLCD1, ENSG00000239944, ENSG00000266520, POGZ, ENSG00000180385, ENSG00000220600, RNU4-22P, MYRIP, TTC3, TPP1,
DPH2, EDRF1-AS1, RNU6-1147P, CDKL5, MYO10, AL132875.2, RNA5SP212, ZNF512, GATAD1, INS-IGF2, ENSG00000250264, ACAP1, OR7A1P, CATSPERB, BBS5, ECSIT, SPART, ENSG00000238038, CAB39, DCTN4, ENSG00000224783, DENND10, ARHGAP25, INTS12, INSC,
FRZB, ENSG00000267112, JMJD4, DDX19A, ENSG00000223391, ECE1, RIPPLY1, LOC105376174, OR8U1, KRT19P6, MDH2, MIR7843, ZNF84, NUP54, MFHAS1, ADNP, ENSG00000277757, RTN4IP1P1, AC087388.1, ENSG00000259369, ENSG00000272002, VAV3, LINC00452, SYNC, AJUBA,
RNU7-176P, RFX1, CFAP97P1, SLC39A13-AS1, AL512444.1, DAB1-AS1, C1QTNF12, TSN, PBX1, ENSG00000255710, IVNS1ABP, DESI2, BICRA, AC009407.1, PIK3R4, RPL7AP16, NAMPT, ENSG00000249786, ATP11C, EHMT1, YIPF4, PKN2, ZBTB7C, SH3TC1, GKN1,
AL606970.1, SHC1, LYZL4, DPYS, AC118755.2, SMYD4, MIR3156-1, CTHRC1, GAR1-DT, HLA-DRB1, NAPSA, RPS3AP38, GON7, LINC00658, PPP1R35, KLRF1, GBP3, MRPL30, MIEF1, AC022537.1, LINC02731, CIT, SLC25A24, ENSG00000249176, ENSG00000279904,
AL592431.2, TMEM70, DOCK7, MTMR10, STAM, UMAD1, AL050320.1, AKR1C3, LNX1, BTN2A2, TPGS1, KRTAP6-1, ISLR2, TIAL1, LOC105372058, TAAR6, SPPL3, ENSG00000180581, HACD3, PNO1, NCBP2AS2, CLIP3, RPS12P7, AC027779.1, AC004233.3,
GMDS-DT, AC008948.1, AL160408.4, RNU4-43P, TACC2, TMOD3, AP3S2, SEPTIN7P1, CRHBP, RORB, AL049795.2, SEC22A, GATA3, CASD1, SUMO1, AL157832.2, AGFG1, AC025031.4, LINC01780, CPT1B, ZNF573, FAT1, ENSG00000255371, ENSG00000214067, NSUN4,
ENSG00000196295, CHRNA9, AC096631.1, GSG1, AC022960.1, CPQ, LPP, ENSG00000276828, MORF4L2, TTC17, EIF4A2, ZEB1, RNU6-909P, LST1, EGR2, PLD3, TIAM2, KIF1A, ZNF346, AL137009.1, LOC100420127, RNASEK-C17orf49, RPL24P3, CACNA2D4, MARCHF7,
PVALB, ENSG00000205464, NACC2, CDC50B, NUP188, RPS6P26, ENSG00000271701, LINC00113, CD55, INO80C, DUS3L, D2HGDH, ENSG00000232851, ATP5F1B, LRRK2, GLI3, ENSG00000272834, SLC35E4, CPT2, ASAP1, ENSG00000228968, INSIG2, ENSG00000279996, ZNF785, TGOLN2,
CH25H, MGST3, UTP18, NAIF1, ENSG00000250115, CEP290, SETD9, HMGB3P27, ANO10, GCC2, LTB, AL135924.2, B3GNT3, NFE2L1, THBS3-AS1, PHB1, MYOM2, CENPW, TCEAL3, ENSG00000234421, CCDC88B, IGLV3-21, CCDC137, RPL7AP54, NFKB2,
C1RL-AS1, RN7SL297P, ENSG00000215909, GPC6-AS1, ADRA1D, AC009831.1, UBE3C, ENSG00000254336, SQLE-DT, RNY1P5, SDR39U1, MIR548K, AC018638.7, FYRD1, ZCCHC8, NNT, GSTO2, AACS, RAB2B, AC005540.1, POLD3, DSG2-AS1, CTPS2, MIR301A, TTC8,
ENSG00000235674, ENSG00000279711, CIRBP, SSH2, RN7SL736P, SNORA24B, ENSG00000235944, ENSG00000237456, CD82, AC006017.1, LTN1, SPHK2, ENSG00000215326, FAIM, GGH, CCDC90B, N4BP2, PLA2G6, AC078851.1, RPS8P4, PHF1, ENSG00000253567, STXBP5, GAPDHP49, ENSG00000240704,
ENSG00000249378, DDX47, ARMCX5, AC026124.2, EVPL, TSC22D1-AS1, CCNYL1, MIR4733, ENSG00000256804, AC087071.2, ENSG00000244265, AP000959.1, SNF8, SCARNA4, SLC25A51, USP36, CDKL1, TMEM131, SARM1, PARP16, CLASP2, STX1A, TMEM266, PADI1, LAMB1,
LOC124901619, LOC102724323, FLG-AS1, HEY2-AS1, PML, MYH3, SERPINE2, LOC124900217, PART1, ATIC, PDC-AS1, INHBE, SNCAIP, SBNO2, TINAGL1, IFIT3, LINC03143, ATRAID, CAND2, BICD1, RNU2-65P, SFXN4P1, AC087623.3, TRPM7, CDKN1A,
MAPK3, GOPC, ERF, ENSG00000278888, ZNF207, CLIC2, NHERF2, MFSD6L, NDST1, TAF5L, DNAJC6, PSD2, RNU6-809P, WDR26, SLC2A3, FOXP1, MIP, ENSG00000271385, ZNF277-AS1, ENSG00000269941, AC068792.1, SERPINA9, CNKSR3, ENSG00000234575, ATP1A1,
LINC00574, EGFR, LOC100310782, TATDN3, SPAG5, WWP2, UBE2D1, FAM13A, MANBAL, DHRS3, RNF126P1, AL512288.1, FGFR4, GRAMD2A, FO393415.3, TPD52, RNU6-653P, TECPR2, ATP9B, ENSG00000265118, AC002456.1, ENSG00000265460, R3HDM2, AC096564.2, TMCC3,
LOC105369728, COX7BP4, ATP5MFP7, RNU1-45P, C17orf75, MIR3941, LMO7, MIR1537, KMT2C, C19orf48P, ENSG00000181511, ENSG00000244932, PHF12, SOD2, LATS2, MMP21, RNU1-151P, BMP7, RPL4, MLLT3, MIR1250, ATP6V0D2, CCDC167, ZNF575, ZNF425,
ENSG00000237470, SH3GLB1, EXOC3L2, Z98200.1, RPSAP71, NRAS, MYOT, CNEP1R1P1, ENSG00000242797, CEBPG, SNORD58A, ENSG00000223299, RN7SL571P, WDR45, GARRE1, DNAAF19, PLA2G7, DAAM2, HSD17B4, RPS26P57, TMEM278, ATG7, ENSG00000254706, AC104534.1, MYT1,
SLC39A14, BMP15, MTCH1, OXLD1, HOXB-AS4, CBR3-AS1, NEFL, RHBDF2, ST3GAL4, MIR645, PKM, AL162632.3, LOC124900430, MIR6781, CHGB, ENSG00000224157, GSE1, LYG2, ARFGAP2, FUZ, GALNT11, AC026462.4, IQSEC3-AS3, ENSG00000258886, NEBL,
GARIN1B, C12orf75, XCL1, VAC14, LGALS8, GART, LYST, ENSG00000239523, RAD23B, ALOX12P2, PRM3, ENSG00000257221, CTSE, LOC100996660, ANAPC16, RPL31P33, ENSG00000249774, PIBF1, LSMEM2, SNORD9, ENSG00000271266, ADTRP, ENSG00000248161, MRPL13, ENSG00000236277,
ENSG00000258500, BCR, ENSG00000241473, BCLAF1, LYRM2, HID1, DUSP18, GRK6, AMFR, BCDIN3D-AS1, ELFN2, TESPA1, ENSG00000222736, TEX19, BEGAIN, TPCN2, AC022523.1, OTUD6B-AS1, AGTR2, AC021549.1, ENSG00000227236, SLC25A10, WSCD1, FGGY, AC008060.2,
ENSG00000266955, ENTREP3, TRDD1, ZFPM2, ACOX1, TMOD1, MX1, RPS5P2, ITGB5, ENSG00000237704, SANBR, ENSG00000234354, C1QL3, LINC01435, MOV10, GUCA1A, RN7SKP152, ENSG00000225813, RN7SL89P, CMAHP, CHEK2, ENSG00000280537, ENSG00000272869, XIAPP1, LINC01487,
AADAT, RBM45, ENSG00000258230, AC127496.6, PCED1A, CLDND2, CETN2, ZBTB18, ZNF774, ZW10, SNORA16B, LINC02016, ENSG00000243518, BOD1, C3P1, CKMT2, RNU7-40P, TDRKH, FBXO44, C1QTNF6, PLCB2, ZZEF1, ACSS2, DNAJC2, PLAC9,
ZHX3, ENSG00000237877, ARHGAP4, ENSG00000137843, RNU6-778P, DDX11, RPSA, ACSS3, ENSG00000215223, MTHFD2L, GGA1, UNC93A, MPZL2, FAM169BP, SLC25A27, SNRPG, AQP7B, ADI1, ARV1, AC130456.4, RAD50, ADGRL3, C2CD3, ENY2, CDC5L,
MUC19, RNU6-348P, ENSG00000278819, SORT1, RALY, PM20D2, SDHD, ENSG00000178734, ENSG00000226230, ENSG00000270433, SNORA26, CDC25A, RIMS2, SRCIN1, CTTN, RPS18P6, PRMT3, ENSG00000280137, RNF214, QRICH1, SF3A3, DNAJB14, ENSG00000243981, CFAP221, ENSG00000254427,
HEATR3, DTNA, LY6K, RNVU1-1, NDRG1, NDUFS2, ALDOA, ENSG00000213046, ENSG00000279114, TUBB4BP5, EEFSEC, ENSG00000269806, SIAH2, ARL5B, CNOT12, KRT36, DTX3, DENND1B, GNL2, SPRTN, ENSG00000270718, PIK3C2G, PPIAP91, CTBP1, PARD6A,
DLGAP4, NMT1, FAM227A, RPTOR, SEC31A, RANBP3, ABHD3, TPO, RPS3AP37, RHOT2, ENSG00000233766, ENSG00000220725, MARK1, H3-3A, PDXDC1, SPATA6, RPL13AP3, AC009630.2, ZNF775, KIAA1755, ZNF713, ENSG00000237444, LEFTY2, AXDND1, CRYZ,
ENSG00000234367, ENSG00000215800, MTND3P21, IFNA13, C8G, ENSG00000115239, CD4, CAPN8, MYO1A, RNA5SP242, PIK3CB, RNU6-136P, COPS6, EID3, WDR3, FBXO31, LRP2, DUSP19, BUD13, LAMC1, HERC4, PARP6, IFT38, METRNL, TLN2,
ACD, CEPT1, LINC02454, ENSG00000215102, ENSG00000227589, AIP, LRRC39, FLVCR1, SULF1, LOC100422549, SYNDIG1L, RNU6-511P, IAH1, GMFB, AC005774.2, FBXO9, CALCB, CCNF, VPS26B, SNORD36C, AC002091.1, MTND6P19, NTNG1, PAF1, DLX4,
NTRK2, MAK, APBB2, FDPS, RGS4, PAMR1, MYOD1, GLYAT, DNAJB7, SBF2, AC006960.3, TUT4, PRR7, WWC1, EPHA4, BAIAP3, RAB31, MIR1273C, KLHL11, ADGRA3, ELOCP31, RNU1-63P, SDC2, PRKAR2B, ENSG00000226041,
SNRPD1, AP1G2, GNA12, MTDH, HOXC10, CNTN5, ENSG00000271464, SCN4B, CYP27A1, TULP4, ZNF574, LBHD1, CCDC80, FSD2, TGS1, BZW1-AS1, FARP2, UBN1, GNPNAT1, HABP2, LINC02721, PEX11A, CNTNAP2, TSGA10, C14orf39,
PI4KB, DAZAP1, TSPAN17, CLCN1, RABIF, USP37, HEXB, EPB41L4A-DT, ENSG00000224448, RADIL, DCAF5, MSC-AS1, PKIB, TANC2, RNU6-66P, GON4L, ALS2CL, RBM42, TADA2A, FKBP1A, SNX25, JADE1, DRG2, PATJ, SSR4,
RNA5SP204, SIRAL2, IFNAR2, ENSG00000233626, ENSG00000169075, TEX50, TAF1A, PUS7, SPAG9, GTF3C1, PACS2, ERC1, PRKCE, ENSG00000231160, ENSG00000205971, CLIC5, CHRDL1, LINC00707, SNORD56, RBM34, KLHDC4, ENSG00000232080, ZNF106, HACL1, PPEF2,
MRPS9, ENSG00000239265, HDAC4, NCOA2, COPZ2, SLC13A5, AL445237.1, NME1, SNAP47, AC068397.1, AC131235.3, TM2D1, PITPNM2, MYCBP2-AS1, RASAL2, ADCY9, IQGAP3, HLF, MIR4268, IRX3, CD79B, ZIC4, KCTD10, ANKRD29, VAT1L,
PCBP1, ENSG00000250507, MMS22L, TAAR8, STAG2, AL354754.1, SLC39A12-AS1, RN7SL126P, TMEM78, CTC1, LINC01095, EXT1, RNASEH1, MIR145, CHCT1, LINC01350, HARS2, ALKBH2, CHCHD6, OXER1, LINGO1-AS3, EMCN, GLMN, RGS3, REEP6,
SMG1P7, SLC19A3, TMEM168, ENSG00000259054, AL392083.1, LINC01812, CEP250, ENSG00000244255, HIPK3, AC026991.1, NRG4, ZNF319, RDX, ZNF500, CPNE2, AC106037.3, NID1, MANEAL, GTF2F1, ENSG00000271652, ENSG00000280300, PITPNA-AS1, ALYREF, KCNK18, FAH,
COPA, TRDMT1, LINS1, ENSG00000250613, AC026790.1, SNORA70C, ENSG00000279022, DRAM1-AS1, AC073896.5, MYSM1, LINC03199, BLTP1, PORCN, ENSG00000259827, CCNB1IP1, VCF1, CRADD-AS1, UCK1, STRN4, LY86-AS1, CSNK2A2IP, GOLGA8B, LINC02624, MIR138-1, CPOX,
MT-RNR1, AL031674.1, FGD5, SLC25A15, INPP1, MIR375, CHPT1, ANKFN1, AC114488.3, CDK5RAP1, RNU7-121P, ASS1P4, NUMBL, ENSG00000228536, CFAP65-AS1, LOC124900380, MAN2B1, PINX1, PEX5, STK35, ENSG00000232608, ENSG00000233491, ENSG00000261522, EDC3, MIR6818,
HACE1, USP53, NPAS1, ADORA2A, CCDC185, CDIN1, TRIM48, PLXNB1, PRKG1, LOC124900410, HBS1L, WDR82, PAN2, ENSG00000234784, PER1, STAU2-AS1, CUEDC1, RNA5SP192, ADAM8, ESD, AP000892.1, HIF3A, SLC16A3, TBX19, TRAPPC12,
PLK3, FOXP2, PLPP4, EPHB4, ENSG00000273595, UPP2-IT1, MRPL21, PFKFB2, RNA5SP455, SIPA1, ENSG00000268083, PPP1R27, LINC01643, MTND3P16, VARS1, ATXN2, RANGAP1, CLIP4, TPBG, NAV1, ADD3, TSPOAP1-AS1, RPL14, TRIM60P16, RPL27P6,
SF3A2, TGIF2-RAB5IF, RALGDS, AC137936.1, ZNF415P1, RNU2-5P, CCNA2, AGAP1, B3GALNT1, SUZ12, ENSG00000259033, RN7SL535P, ENSG00000279989, ENSG00000182057, ENSG00000269321, HK3, LINC01411, USP24, ENSG00000231933, SLC14A1, GJA5, ESRRB, AL158151.3, DIS3L2, TDG,
MIR323A, FLII, PPFIBP1, SRSF1, RNU1-47P, KDM3A, LRRC77P, COMMD3-BMI1, ENSG00000264193, AC007036.1, ENSG00000267595, MARVELD1, BCAT2, CDK14, ENSG00000257119, MERTK, AGPAT3, CWC27, ENSG00000230244, AC024451.4, MYCBP2, ATP6V0A1, ENSG00000238092, TNFRSF14, FAU,
HIF1AP1, STK36, ENSG00000233008, ENSG00000229249, PRKRIP1, ZNF691-DT, VTA1, AC091053.2, ENSG00000274864, HTR3D, EIF3H, KALRN, NVL, PCDH1, DIPK2A, MST1, MFFP3, NFIC, IL10RB, ENSG00000235629, TLCD2, LARP4B, ENSG00000234388, RNU6-276P, SNORD24,
MIR4729, HAVCR2, TAOK1, TUBB3, DTNA-AS1, WDR7-OT1, ANKH, MBD5, PPP2CB, AC006450.2, AKNA, ENSG00000234773, ENSG00000276067, PPP1R11, TSPAN9, LHFPL2, CDC42EP1, RN7SL657P, AC027277.2, TJP3, S100PBP, ZNF569, ENSG00000236244, CARD11, FEM1B,
ENSG00000249780, WBP2, SNX24, ENSG00000219433, RNU7-71P, ZNF764, NAA25, MFSD6, ENSG00000233483, UCHL5, TMEM175, SLC22A1, MIR181B1, POU6F2, LOC124904117, DHH-AS1, EIF4A3, AC004594.1, TNRC6C, ENSG00000237887, ZNF391, RN7SL403P, TNFRSF1A, ERN2, AC012485.1,
AL589935.1, MCC, ZNF564, AC005632.3, TLCD3A, SNORD114-31, ENSG00000232610, CYFIP1, DSG4, ENSG00000259242, KMT2D, ENSG00000282831, SNTA1, AC005899.7, CRACD, CYB5D2, AP4M1, AL355816.2, MATK, ENSG00000226261, MTHFSD, MYO1D, SNORD52, RPL6P30, FAM187A,
LINC01569, RPS2P24, PDSS1, ENSG00000213483, EFCC1, ZNF213, DCTPP1, FRG1FP, FOXN3P1, RPS10P27, FDX1, MKLN1-AS, BICDL1, ENGASE, NTRK3, TAAR3P, RNA5SP110, CITED1, COL11A1, ENSG00000149557, NUBP2, MGAM, LEPROT, TRAF5, RPL18P13,
MIR17HG, LRRIQ3, CACNA1A, TOM1L1, RNU6-1106P, MALAT1, ENSG00000278144, ENSG00000232380, RNF19B, ABCG4, TRPM8, MPPED1, LTBP1, LOC100419684, MYL6, DMTF1-AS1, DRD4, AC005972.3, NSMCE1-DT, COMMD6, HMGB3P25, CDK6, GREB1L, NEK7, NHSL1,
IGHVIII-67-3, ENSG00000270780, RNF126, ENSG00000270400, SEC14L3, KLHL12, BCAM, FCGR3A, SLC26A6, CIMAP2, HOOK2, SLC60A1, ASPM, GGA3, DIXDC1, MMP17, PRELID1, ENSG00000230258, MRPS14, HOXA5, KCNH4, SIK3, ENSG00000230021, ZFX, INTS6L,
TCAIM, TASOR2, HNRNPA0, RFESD, ENSG00000278897, ENSG00000283445, ENSG00000249577, ENSG00000254286, MYO1B, CDH8-AS1, NEMP2, RAC1, CDK17, NR2F2-AS1, TXNIP, AC113382.2, MYEF2, MIR4736, ENSG00000274579, ZNF271P, MIB1, ENSG00000222448, LINC00373, FTH1P22, JAM2,
ALS2, ID2, SALL3, RCC2P5, GPR88, WDR64, ENSG00000200084, CHRNB1, C14orf93, PPIL6, PSMD1, ERMN, ENSG00000225355, CXXC4, ENSG00000280157, VTI1B, ENSG00000266356, HTRA3, PLCE1, MIR1197, FAM171B, HMCN2, RPL7P51, MYO18B, ENSG00000255444,
SDCCAG8, ATF7IP2, ADAD1, TACC1, AC064836.2, CLDN3, DOC2A, MIR6851, CYP39A1, ELOVL1, MIR588, ARPP21, CDKN2B-AS1, BPIFB4, RBM33, DHODH, AC126696.1, ENSG00000276109, ARRDC3, NCBP2, TRAF2, APLF, LMBR1, SRPK2, SMAD7,
B3GALT4, U2AF2, MIR380, C1R, IFT25, MCM9, DNAAF2, FAM135A, AC006159.1, ENSG00000223653, GNAI2, ACSL3, WFDC2, MIR4677, S100A8, LINC00393, DNAAF8, LINC00515, MAGEE1, ENSG00000273398, TMEM63C, ENSG00000227028, OGA, RN7SKP107, TLE6,
THSD4, ENSG00000244171, CYP1B1, AIF1L, NFRKB, PRELID2, LRRC75B, AC099788.1, CDK10, SPNS1, ZBTB26, VPS37B, NKTR, POC1B-GALNT4, ENSG00000230146, SFT2D1, SHBG, REXO2, MCUR1, RNA5SP223, LETR1, RNF19A, NAGS, NBEA, HAUS4,
UACA, ENSG00000253213, SLC25A17, PSPN, LOC105371559, RN7SL583P, XPO1, KCNS1, MTCO3P11, SH2B3, TMEM219, COPS9, CENPX, KYAT1, ESPN, LLPH-DT, ENSG00000275198, AC244502.3, CCDC14, TUT7, TMEM125, ENSG00000218868, C1orf21, BIRC3, TOR3A,
DNAJC24, TM4SF4, CR2, ENSG00000231123, RARB, ENSG00000257169, MIR8062, LRRFIP1, TFDP2, CHGA, MYBL1, ACSF3, RPL17P52, CHD1, EMP1, SGK1, ENSG00000220831, ENSG00000215448, ME3, COSMOC, ZNF544, DMXL1, AC027702.1, ENSG00000232896, LINC02453,
MEIOB, ENSG00000278050, LAMTOR5, ENSG00000278206, PXYLP1, ZNF582, ENSG00000256030, SLC1A5, LOC100419668, NONO, ENSG00000253330, ENSG00000213032, LINC02626, METTL23, MTCO1P52, TMEM59, CYLD, NXPH4, DGKZ, CNOT2, FSIP2, ZC3H11A, MIR493, NAT14, ENSG00000249514,
EIF2B5, DAGLB, ING1, RPL34P13, ABCA2, P4HA1, EFR3B, ATP6V1H, ENSG00000243621, POP4, RN7SL684P, LOC101927018, LOC105377155, SMARCA5, MIR99AHG, ENSG00000225574, CELF4, RNU6-1026P, ARMC5, PRRC2B, NPHS1, RNU6-392P, ENSG00000199831, MARK2P18, ACAA1,
MIR617, BCAR3, ZIC3, RNA5SP488, NTAQ1, PHLDB1, MVB12B, FDPSP6, ELAPOR1, AC019131.2, PHF2, PTP4A3, FTH1, RNU6-167P, UBASH3B, ENSG00000258622, PFDN1, LRMDA, ANKRD16, ZNF529-AS1, ENSG00000226543, SPNS3, ZNF84-DT, PGF, RNU5D-2P,
NLRP7, ATP5PD, LOC101929494, AC064836.3, PPP1R3E, MIR181A1, CPN2, ADAT2, CCR5, CRYZL1, LINC01485, LAP3, RN7SL681P, COBLL1, AL035409.1, KIAA0753, SIPA1L2, GNAO1, RNU4-74P, RNU6-287P, IGLVV-66, SNX14, PROCR, RNF38, RN7SKP105,
RELB, MICALL2, OLFML2A, ENSG00000271040, AC022392.1, ENSG00000233737, OCRL, TMEM178B, ENSG00000232535, MYO1B-AS1, SCAMP2, PLXNA2, AC073896.3, AP005436.1, ABCB7, TYW2, AC097375.1, AL355075.4, ENSG00000213234, ZBED8L, DGKA, CELF2, ENSG00000240755, ENSG00000259035, LOC100422317,
PIGQP1, ENSG00000234008, DHX32, ENSG00000226036, BRINP3, ENSG00000255790, CCDC57, RNU6-40P, WEE2, ENSG00000240435, CD33, SNRNP40, PPM1H, ENSG00000167459, SNORA70H, ENSG00000179141, CCAR2, RNA5SP211, APPL2, OR5W2, LOC101927269, AP001330.1, NCKAP1, SLC4A3, INKA2,
ENSG00000279459, RN7SL664P, ENSG00000261102, LEMD1, AKAP11, SS18, IBA57-DT, GSTA4, LINC01011, ENSG00000249203, OR14J1, ANKRD52, STRN3, SLC16A13, HJV, LOC100420320, HMGB3P26, ENSG00000224430, L3MBTL3, ZNF883, SLC6A4, HDIP1, CNTLN, RPL27P9, RPL23AP8,
CT55, SHQ1, PIGS, RNF10, KIF14, ECH1, ARHGAP39, EDRF1-DT, LINC00886, IL12A-AS1, MRTFB, ZNF24, ENSG00000277460, TOP1MT, DPP3, ENSG00000264663, SLCO2B1, ULBP3, RCSD1, CAPN12, ANKRD54, MAPKAP1, RUSC1-AS1, BANCR, SMG5,
SERPINB6, ENSG00000261416, AOX1, RPL36P7, MTMR9LP, MED31, LEKR1, ALLC, DLG4, AC091564.2, GRM8, ENSG00000238164, ILF3, AC084879.2, DPP6, PPME1, CLDN12, C2CD2, ENSG00000232136, JAK1, LINC01587, NSD2, ANKHD1-DT, DDHD1, ENSG00000253348,
AC015908.3, ZNHIT3, ENSG00000262518, ENSG00000236136, HS1BP3-IT1, SPNS2, SPEM3, RPS29P19, ENSG00000276678, FBLN1, LOC101927143, RNA5SP461, ARVCF, GAN, ARG2, AK9, ENSG00000229759, KAT2A, MDFI, FTH1P2, CALHM5, EXTL1, BX005019.1, ENSG00000251229, LRRC14,
KARS1, LINC01935, CCL24, ZFP64, MIR30B, RBM10, RGS2, SNORD19C, ENO3, AP001107.3, ENSG00000213117, NUP214, RPAP2, MZT1, UICLM, AL590666.3, AC023301.1, AC087276.3, ENSG00000280264, SCUBE1, WDPCP, CPT1A, STK40, ARMH3, NIPAL2,
HAUS6, RPL5P6, ENSG00000279860, VN1R21P, ENSG00000249112, AC098614.1, AC083809.1, NUB1, PDE2A, SSNA1, RNU4ATAC3P, MIGA2, SERPINH1, ENSG00000229742, FKBP1B, FKBP7, TCF7L1, MIER1, LOC124900400, CPB2, ENSG00000218596, UQCC5, CBR3, RPS15AP29, MIR3662,
GALE, AC009951.5, MYLK3, SERGEF, Z93930.3, CCDC178, CNIH3, KDM4A, AC005332.4, AL139035.1, TCEA3, MIR6780B, CCNT2, AL020996.1, PITPNM1, PIGF, ENSG00000253299, CSTP1, MAP3K3, AC055720.1, ENSG00000269954, PTPRQ, ROR2, FYB2, MYO3B-AS1,
SUPT7L, CSRNP2, ENSG00000242267, ABCA17P, GPR160, RNU4-71P, TAX1BP1, IGLV3-6, IGBP1C, SLC1A3, ENSG00000240328, KAT14, EYA3, C3AR1, ENSG00000234016, KIF1C, ZNF570, AL355490.2, S100A2, TUBGCP5, ENSG00000270500, MIR105-1, RABGAP1L-DT, SLC10A5P1, TESK2,
SLC35A5, DDX6, UBE2A, USP19, TTC41P, TYW3, LINC02112, YARS1, LINC02869, AC001226.1, KDELR3, SAMD3, KLHDC8A, AL139288.1, ENSG00000236713, PAPOLA, ENSG00000229036, LPGAT1, RCCD1, DHTKD1, ENSG00000242915, AC005884.2, ENSG00000230121, IL17RC, EYA2
